Organism: Homo sapiens
Source: Harmonizome dataset GeneRIF Biological Term Annotations
Set type: biological term
Association: gene-biological term associations from literature-supported statements describing functions of genes
Measurement: association by literature curation

Genes (300):
CDKN1A UCP3 CSNK2A1 HIF1A NR0B2 PGK1 HMOX1 IL13 PPARGC1A APOA5 CAV2 PLIN1 MIR122 NR3C1 TNF CDH1 IFNG PNPLA2 ALDH1A2 MIR106A PPM1B DDIT3 APOA1 PPARG NCOA3
HK2 ESR2 PTGES F11R SFPQ ASXL2 CD274 PON2 IRF4 CRABP2 FABP4 PGLYRP3 CD40LG PGR NFE2L2 PTGS2 PDX1 VEGFC CXCL9 XIAP MIR615 BMP7 TGM1 SREBF1 CCN2
TIMP1 AZGP1 CDX2 CCR2 MMP9 CCL23 GHRL TRIB3 TFF2 ALDH3A1 C3 GATA2 ABCA1 APP PRODH EDN1 FZD9 PIK3CG PAXIP1 SMAD3 THADA SEPTIN2 RXRG HDAC9 HMGB1
SOX9 MAPK3 MAP2K1 RASA1 MIR548D2 HSD11B2 AGER SP1 SKP2 TLR1 NEWENTRY PRKCD TNFRSF11B IDE IVL SDC1 TNIP1 PRKAB1 AACS GP6 IAPP PRDM1 PRKAA1 SCNN1A EP300
KAT5 SMAD2 MIR130A CCL18 KEAP1 PPARGC1B MIR17 SLC2A4 COL1A2 APLN SAFB COPS5 SHBG NRG1 XDH ATP2A2 CEBPB NEDD4 FCGR2A LIPE LDLR NR1D1 PTEN LEPR TLR4
LRP1 CDX1 ABCB1 PTX3 RXFP1 CRP TPSAB1 KLF4 EHF CXCL8 TGFB1 PIN1 CDK5 CYP27A1 TP63 LPL PDK1 NCOA2 CGA PKM CXCL10 ALOX5 CEBPA IRF5 AGTR1
SAA1 MPO CYP19A1 MAPK1 ESR1 FAM3A ACAT1 PPARA CITED2 HTRA3 NOTCH4 LCOR IFNA2 UCP2 AGT NR1H3 MBL2 MTOR CDKN2A MIR27B HPGD NCOA1 CAMP INSIG1 PLAGL1
PCNA CTNNB1 CXCR2 RARB LIPC TSC22D1 FOXA2 ABCG2 INSIG2 CCN5 AGPAT2 EP400 TXNIP MIR613 ALOX15 H2AZ1 SLC29A1 EGR1 PPARD JUN ABCG1 KLF6 ADIPOQ NR1H4 RDH10
TBX20 MIR548D1 TBXA2R MYC MUC1 NFKB1 IL4 NCOR1 STAR SERPINE1 INSR SOCS7 CIITA ACE CGB3 MAP2K2 BRD8 HDAC2 NR0B1 TP53 SOD1 REN CYP11B2 VEGFA IL10
GPX3 ANGPTL4 RCAN1 DEFB103A INHBA MAPK14 ARRDC3 AKT2 CX3CL1 SCD SRSF1 SPP1 FGF21 MAPK7 PRKCA WNT7A SFTPB TSLP NCOA4 RFX5 CCL7 HSD11B1 RETN NUPR1 RUNX2
PLIN2 CD36 RELA STAT3 STAT5A IRS1 APOC3 COMT PRKCZ BMPR2 PLA2G4A LTA CREB1 CAV1 STMN1 ALOX15B CD40 HTT SP4 CCL2 LOX BCL2 SLC9A1 LEP APOE
DGKA RXRA SERPINF1 CSF2 CCL13 NR1H2 IL17A TLR2 STAT1 STAT6 MRC1 ADCY6 ICAM1 GAST DOK1 MMP3 XPO1 NAMPT PON1 MIR20A EGFR NR1I2 AKT1 MIR130B SAT1

Gene list: ppargamma
